Organism: Mus musculus
Source: MSigDB 2026.2.Mm, Mammalian Phenotype Ontology

Members (706):
1700016L21Rik, Abl1, Ace2, Adamdec1, Adamts13, Adar, Adcyap1r1, Adgre5, Adh5, Adm2, Adprh, Agbl4, Agbl5, Ahnak, Ahr, Aicda, Aim2, Aire, Akip1, Akna, Akr1c13, Alox8, Ank1, Antxr2, Ap3b1,
Apcs, Apobec3, Apoe, Aqp4, Aqp9, Arel1, Arhgap15, Arhgef2, Asgr1, Asgr2, Ash1l, Atf2, Atg16l1, Atm, Atp7a, AU040320, AW112010, B2m, Bahd1, Batf2, Bcl10, Bcl2a1a, Bcl2l11, Bcl3, Bcl6,
Bcl6b, Bcr, Bpgm, Bpifa1, Brca2, Bsg, Bst2, Btk, Btn2a2, C1qa, C3, C4b, C5ar1, Cabin1, Cacna2d3, Camp, Cap2, Capg, Car2, Card11, Card9, Casp12, Cav1, Cblif, Cby1,
Ccdc50, Ccdc88b, Ccl2, Ccl3, Ccr1, Ccr2, Ccr4, Ccr5, Ccr6, Ccr7, Cd14, Cd1d1, Cd200r1, Cd207, Cd209b, Cd209d, Cd24a, Cd274, Cd36, Cd3g, Cd4, Cd40, Cd40lg, Cd44, Cd47,
Cd59a, Cd5l, Cd70, Cd81, Cd82, Cd8a, Cdh1, Ceacam1, Cebpb, Cebpe, Cerk, Cers3, Cfb, Cfd, Cfp, Cftr, Cgas, Chit1, Chrna3, Ciita, Cimap2, Clcn3, Clec12a, Clec4b1, Clec4d,
Clec4e, Clec4g, Clec4n, Clec7a, Clic4, Col1a1, Copg1, Coq6, Coro1a, Cpsf6, Cr2, Crtam, Csf2, Csf2rb, Csf3, Cst7, Ctnnb1, Ctsc, Ctsg, Cux1, Cx3cr1, Cxcl10, Cxcl15, Cxcl16, Cxcl5,
Cxcr2, Cxcr3, Cxcr4, Cyba, Cybb, Cyld, Cyrib, Dapp1, Dck, Dclre1a, Dclre1c, Dcn, Ddit3, Ddx46, Ddx60, Defb1, Defb3, Dgkz, Dhx58, Diaph1, Dicer1, Dmd, Dmp1, Dock2, Dpp4,
Dsg3, Dtnbp1, Dusp1, Dusp4, Dusp5, E2f4, Ebag9, Ebi3, Efhd2, Egfr, Eif2ak2, Eif2ak4, Elane, Elf4, Entpd7, Erap1, Fas, Fasl, Fbxo7, Fcer1g, Fcgr1, Fcgr2b, Fcmr, Fcna, Fcnb,
Fes, Ffar2, Fgg, Fgl2, Fhit, Fibcd1, Flt3, Flt3l, Fos, Foxn1, Fpr1, Fut2, G6pc3, Gab2, Gbp2, Gbp2b, Gbp5, Gbp7, Git2, Gkn2, Gm36723, Gnai2, Gpc3, Gpr108, Gpr15,
Gpr18, Gpr31b, Gpr34, Grb2, Grn, Gsdma, Gsdmd, Gsta4, Gt(ROSA)26Sor, Gucy2c, Gzmm, H2-Ab1, H2-DMa, H2-M3, H2-Ob, H2-T23, Hamp, Havcr2, Hc, Hcfc2, Hcst, Hectd3, Hmox1, Hnrnpd, Hps5,
Hrh1, Hsf1, Icam1, Icos, Ier3, Ifi207, Ifi35, Ifi44, Ifi47, Ifih1, Ifit1, Ifit2, Ifitm3, Ifnar1, Ifnar2, Ifnb1, Ifne, Ifng, Ifngr1, Ifngr2, Ifnl3, Ifnlr1, Igdcc4, Igha, Ighm,
Igtp, Iigp1, Ikbkb, Ikbke, Ikzf1, Il10, Il10ra, Il12a, Il12b, Il13, Il13ra1, Il15, Il17a, Il17b, Il17f, Il17ra, Il17rb, Il17re, Il18, Il1b, Il1r1, Il1rl1, Il1rn, Il2, Il21r,
Il22, Il23a, Il25, Il27, Il27ra, Il3, Il31ra, Il33, Il34, Il36g, Il4, Il4ra, Il5, Il5ra, Il6, Il6ra, Il6st, Il9, Inava, Inpp1, Irak4, Irf1, Irf2, Irf3, Irf4,
Irf5, Irf7, Irf8, Irf9, Irgm1, Irgm2, Itgad, Itgam, Itgax, Itgb2, Itgb7, Itk, Itpkb, Jak3, Jam3, Jchain, Jdp2, Kat14, Kcnj8, Kctd9, Kdelr1, Kdm6b, Khsrp, Kif1c, Kit,
Klf5, Klra17, Klra8, Klrc1, Klrk1, Kmt2e, Kpna4, Kptn, Krt10, Lancl2, Lao1, Lbp, Lcn2, Lcp1, Ldlrad3, Lepr, Lgals3, Lgals8, Lif, Lrig1, Lrrc19, Lrrc55os, Lrrc8e, Lsm3, Lst1,
Lta, Ltb, Ly96, Lyset, Lyst, Map2k3, Map3k14, Map3k8, Mapkapk2, Marchf2, Marchf3, Marchf5, Marco, Mavs, Mbl1, Mbp, Mbtps1, Mcam, Mcpt1, Mcpt8, Mgl2, Mif, Mir146, Mir155, Mir27a,
Mir378b, Mmp10, Mmp28, Mmp3, Mmp7, Mmp8, Mmp9, Morrbid, Mpeg1, Mpo, Mptx2, Mr1, Mrc1, Msr1, Mst1r, Muc4, Muc5ac, Muc5b, Mxra8, Mycl, Myd88, N4bp1, Naip5, Ncf1, Ncf2,
Ncf4, Ncoa3, Ncr1, Ndst2, Nectin1, Nedd9, Neurl3, Nfatc2ip, Nfe2, Nfkb1, Nfkb2, Nfkbia, Nfkbib, Nkg7, Nlrc4, Nlrp3, Nlrp6, Nlrp9b, Nlrx1, Nmi, Nod2, Nos2, Nos3, Nr1h2, Nr1h3,
Nrros, Oasl1, Oca2, Olah, Olfm4, Otc, Otud1, Otud3, Otud6a, Otud7b, Padi4, Parp9, Pdcd1lg2, Pdlim2, Peli3, Pgap4, Pglyrp1, Pglyrp2, Pias1, Pigr, Pik3cd, Pik3cg, Pik3r1, Pilra, Pilrb1,
Pklr, Pla2g2d, Pla2g7, Plac8, Plat, Plau, Plaur, Plcb2, Plcg2, Plekha7, Plekhm2, Plp1, Pml, Polg, Pon2, Pou2af1, Ppm1d, Ppp1r14c, Ppp3cb, Prf1, Prkcb, Prkce, Prkcq, Prnp, Psmb10,
Psmb9, Psme3, Ptafr, Ptgdr, Ptger1, Ptger2, Ptger3, Ptgs2, Ptpn13, Ptpn6, Ptprc, Ptprz1, Ptx3, Pvr, Pycard, Rab27a, Rac2, Rag1, Rag2, Raph1, Rasa4, Rbpj, Rdur, Reg3g, Rel,
Relb, Retnlb, Rgs16, Rhbdf2, Rif1, Rigi, Rinl, Ripk2, Rnaseh2a, Rnasel, Rnf115, Rnf122, Rnf123, Rnf144a, Rnf144b, Rnf39, Rorc, Rtp4, S100a9, Samd9l, Samhd1, Sarm1, Scd1, Sdc1, Sec1,
Sele, Selenok, Selenop, Sell, Selp, Serpina3g, Serpinb1a, Serpinb9, Serpine1, Sertad3, Setd3, Setdb2, Sfn, Sftpa1, Sftpd, Sh2d1a, Sh3bp2, Sh3glb2, Siglec1, Siglece, Siglech, Slamf1, Slamf6, Slamf8, Slc11a1,
Slc12a2, Slc29a3, Slc33a1, Slc38a8, Slfn2, Slpi, Smpd1, Smtn, Snca, Snrnp40, Snx8, Socs1, Socs4, Sp140, Spi1, Spib, Spns2, Spon2, Spp1, Sppl2a, Spta1, Sros1, St3gal4, St6gal1, Stard13,
Stat1, Stat2, Stat4, Stat6, Sting1, Stk38, Stx11, Sulf1, Tap1, Tbc1d10c, Tbk1, Tbx21, Tecpr1, Terf2ip, Tfeb, Tfpi2, Tgm6, Thop1, Ticam1, Ticam2, Timp1, Tirap, Tlr1, Tlr12, Tlr2,
Tlr3, Tlr4, Tlr5, Tlr9, Tmem268, Tmem41b, Tmprss2, Tnf, Tnfrsf10b, Tnfrsf14, Tnfrsf1a, Tnfrsf1b, Tnfsf10, Tnfsf12, Tom1l2, Tpsb2, Tradd, Traf3, Trafd1, Trim13, Trim14, Trim25, Trim29, Trim35, Trim38,
Trim40, Trim41, Trim55, Trim6, Trim65, Trim7, Trim8, Trp63, Trp73, Trpm2, Trpv2, Trpv3, Txk, Tyk2, Tyrobp, U90926, Ubd, Ube2s, Ubl7, Ucp2, Uggt1, Umod, Unc13d, Unc93b1, Upk1a,
Usp13, Usp15, Usp18, Usp20, Usp21, Usp49, Vav1, Vdr, Vsig4, Vtcn1, Vwf, Wfdc1, Wrn, Xaf1, Xcr1, Xpr1, Yod1, Ythdf3, Zbp1, Zbtb46, Zcchc3, Zdhhc1, Zdhhc11, Zfp292, Zfp639,
Zfp683, Zfyve1, Zg16, Zkscan3, Znfx1, Zup1

Gene list: MP_ABNORMAL_RESPONSE_TO_ANTIGEN
anomaly in the immune response after exposure to an antigen
Exact source: MP:0020000
